Organism: Homo sapiens
Source: Enrichr library BioPlex 2017
Set type: proteins that physically interact with the named protein or belong to its complex
Resource: http://bioplex.hms.harvard.edu/

Genes (17):
- LIG3 (DNA ligase 3)
- RFPL4B (ret finger protein like 4B)
- LYPD4 (LY6/PLAUR domain containing 4)
- TAFA3 (TAFA chemokine like family member 3)
- SSH3 (slingshot protein phosphatase 3)
- NCAPH2 (non-SMC condensin II complex subunit H2)
- PRG2 (proteoglycan 2, pro eosinophil major basic protein)
- HNRNPLL (heterogeneous nuclear ribonucleoprotein L like)
- IQCN (IQ motif containing N)
- CCT3 (chaperonin containing TCP1 subunit 3)
- CCNJL (cyclin J like)
- CHST8 (carbohydrate sulfotransferase 8)
- CDC16 (cell division cycle 16)
- RBFOX2 (RNA binding fox-1 homolog 2)
- SNX20 (sorting nexin 20)
- ODAPH (odontogenesis associated phosphoprotein)
- APOBEC3D (apolipoprotein B mRNA editing enzyme catalytic subunit 3D)

Set: JMJD4
